Gene list: AMMECR1L
Species: Homo sapiens
Database: Harmonizome dataset Pathway Commons Protein-Protein Interactions
Description: AMMECR1-like.  (NCBI Entrez Gene Database, 83607)
Link: http://www.ncbi.nlm.nih.gov/gene/83607
Set type: interacting protein
Association: protein-protein associations from low-throughput or high-throughput protein-protein interaction data
Measurement: association by data aggregation

Genes (97):
- ANAPC15 (anaphase promoting complex subunit 15)
- ASXL1 (ASXL transcriptional regulator 1)
- AURKA (aurora kinase A)
- C1orf35 (chromosome 1 open reading frame 35)
- C8orf33 (chromosome 8 open reading frame 33)
- CALU (calumenin)
- CCDC28A (coiled-coil domain containing 28A)
- CCNB3 (cyclin B3)
- CCNG1 (cyclin G1)
- CLIP4 (CAP-Gly domain containing linker protein family member 4)
- CNOT8 (CCR4-NOT transcription complex subunit 8)
- CSNK2A2 (casein kinase 2 alpha 2)
- CTTN (cortactin)
- CYREN (cell cycle regulator of NHEJ)
- DDX55 (DEAD-box helicase 55)
- DENND6B (DENN domain containing 6B)
- DEXI (Dexi homolog)
- DNAJC8 (DnaJ heat shock protein family (Hsp40) member C8)
- DRAP1 (DR1 associated protein 1)
- DUX3 (double homeobox 3)
- DYNC1I1 (dynein cytoplasmic 1 intermediate chain 1)
- EBAG9 (estrogen receptor binding site associated antigen 9)
- EHHADH (enoyl-CoA hydratase and 3-hydroxyacyl CoA dehydrogenase)
- EIF1AY (eukaryotic translation initiation factor 1A Y-linked)
- ELAVL1 (ELAV like RNA binding protein 1)
- ELOF1 (elongation factor 1)
- EPB41L4A (erythrocyte membrane protein band 4.1 like 4A)
- FGF12 (fibroblast growth factor 12)
- FOS (Fos proto-oncogene, AP-1 transcription factor subunit)
- GARIN6 (golgi associated RAB2 interactor family member 6)
- GCC1 (GRIP and coiled-coil domain containing 1)
- GLIPR2 (GLI pathogenesis related 2)
- HMGB2 (high mobility group box 2)
- HMGN3 (high mobility group nucleosomal binding domain 3)
- HRAS (HRas proto-oncogene, GTPase)
- HYCC2 (hyccin PI4KA lipid kinase complex subunit 2)
- IFRD2 (interferon related developmental regulator 2)
- IKBKG (inhibitor of nuclear factor kappa B kinase regulatory subunit gamma)
- INTS3 (integrator complex subunit 3)
- IPPK (inositol-pentakisphosphate 2-kinase)
- KANSL2 (KAT8 regulatory NSL complex subunit 2)
- KDM4D (lysine demethylase 4D)
- KLF3 (KLF transcription factor 3)
- LNX1 (ligand of numb-protein X 1)
- MAP2 (microtubule associated protein 2)
- MAPKAPK3 (MAPK activated protein kinase 3)
- MAPKAPK5 (MAPK activated protein kinase 5)
- MSL3 (MSL complex subunit 3)
- NCBP3 (nuclear cap binding subunit 3)
- NOC2L (NOC2 like nucleolar associated transcriptional repressor)
- NOL7 (nucleolar protein 7)
- NOP16 (NOP16 nucleolar protein)
- NOPCHAP1 (NOP protein chaperone 1)
- NR4A1 (nuclear receptor subfamily 4 group A member 1)
- OTUD6B (OTU deubiquitinase 6B)
- PCLO (piccolo presynaptic cytomatrix protein)
- PDAP1 (PDGFA associated protein 1)
- PIN4 (peptidylprolyl cis/trans isomerase, NIMA-interacting 4)
- POLB (DNA polymerase beta)
- PPARG (peroxisome proliferator activated receptor gamma)
- PPP2R3B (protein phosphatase 2 regulatory subunit B''beta)
- PRR15 (proline rich 15)
- PSMD4 (proteasome 26S subunit ubiquitin receptor, non-ATPase 4)
- RABEPK (Rab9 effector protein with kelch motifs)
- RAD51AP1 (RAD51 associated protein 1)
- RPL22 (ribosomal protein L22)
- RPL23A (ribosomal protein L23a)
- RPL29 (ribosomal protein L29)
- RPL30 (ribosomal protein L30)
- RPL39L (ribosomal protein L39 like)
- RPS28 (ribosomal protein S28)
- SART3 (spliceosome associated factor 3, U4/U6 recycling protein)
- SERTAD1 (SERTA domain containing 1)
- SLAIN2 (SLAIN family member 2)
- SPACA9 (sperm acrosome associated 9)
- SPANXN4 (SPANX family member N4)
- SPC24 (SPC24 component of NDC80 kinetochore complex)
- SPRR4 (small proline rich protein 4)
- SRP19 (signal recognition particle 19)
- SRPK1 (SRSF protein kinase 1)
- SRPK2 (SRSF protein kinase 2)
- SRSF5 (serine and arginine rich splicing factor 5)
- SRSF9 (serine and arginine rich splicing factor 9)
- SUPT16H (SPT16 homolog, facilitates chromatin remodeling subunit)
- TBC1D22B (TBC1 domain family member 22B)
- TERF1 (telomeric repeat binding factor 1)
- TMA7 (translation machinery associated 7 homolog)
- TMEM252 (transmembrane protein 252)
- TRIM44 (TRIM family member 44)
- TTLL7 (tubulin tyrosine ligase like 7)
- UBC (ubiquitin C)
- UBD (ubiquitin like modifier D)
- UBE2S (ubiquitin conjugating enzyme E2 S)
- VCY (variable charge Y-linked)
- VRK1 (VRK serine/threonine kinase 1)
- WDR5 (WD repeat domain 5)
- ZNF239 (zinc finger protein 239)
